GO term: hinge region between urothelial plaques of apical plasma membrane
Species: Homo sapiens
Database: Gene Ontology annotations
Description: A narrow rim of non-thickened membrane in between urothelial plaques in apical plasma membrane.
Identifier: GO:0120003
Parent terms: is a plasma membrane region; part of apical plasma membrane
Aspect: cellular component
Evidence codes: IEA electronic annotation

Genes annotated directly (1):
- MAL (mal, T cell differentiation protein (MAL blood group)): is active in, IEA
